# large ribosomal subunit rRNA binding

Organism: Bos taurus
Source: Gene Ontology annotations
Aspect: molecular function
Evidence codes: IBA biological aspect of ancestor; IEA electronic annotation; ISS sequence or structural similarity

Binding to large ribosomal subunit RNA (LSU rRNA), a constituent of the large ribosomal subunit. In S. cerevisiae, this is the 25S rRNA.

Genes annotated directly (1):
- DDX55 (DEAD-box helicase 55): enables, IEA; ISS

Genes annotated directly: enables, IBA (7):
- RPL23 (ribosomal protein L23)
- RPLP0 (ribosomal protein lateral stalk subunit P0)
- MRPL11 (mitochondrial ribosomal protein L11)
- F1N3R2
- PES1 (pescadillo ribosomal biogenesis factor 1)
- F1MDX5
- RPL12 (ribosomal protein L12)

Further genes annotated to more specific terms (1):
- RPUSD4 (RNA pseudouridine synthase D4)

Identifier: GO:0070180
Synonyms: 25S rRNA binding; LSU rRNA binding
Parent terms: is a rRNA binding
Child terms with annotated genes: mitochondrial ribosomal large subunit rRNA binding (1)
